Organism: Mus musculus
Source: Enrichr library MGI Mammalian Phenotype Level 4 2024
Set type: genes associated with a phenotype
Resource: http://www.informatics.jax.org/

Genes (10):
Il10, Rubcn, Timd4, Hdac6, Cd19, Ldlr, Cybb, Myd88, Mmp9, Adamdec1

Gene set: Decreased Circulating Interleukin-10 Level MP:0008594
